Compounds and their targets, DrugCentral
Organism: Rattus norvegicus

dasatinib: Tuba1a (pKd 7.26; structural)
lapatinib: Tuba1a (pKd 7.27; structural)
pemetrexed: Tyms (pIC50 4.7; enzyme)
raltitrexed: Tyms (pIC50 6.05; enzyme)
tolperisone: VCS-alpha3 (pKi 5.685; unclassified); Crybb2 (pIC50 5.474; unclassified)
maxacalcitol: Vdr (agonist; pEC50 8.21; transcription factor)
eldecalcitol: Vdr (agonist; pKd 8; transcription factor)
calcitriol: Vdr (pKi 10.3; transcription factor)
acenocoumarol: Vkorc1 (inhibitor; pIC50 6.11; unclassified)
phenprocoumon: Vkorc1 (pKi 6.7; unclassified)
silymarin: Xdh (pIC50 4.1; enzyme)
allopurinol: Xdh (pIC50 6.12; enzyme)
febuxostat: Xdh (pIC50 8.4; enzyme)
